PIP2(20:2(11Z,14Z)/16:0)
Homo sapiens, Harmonizome dataset HMDB Metabolites of Enzymes

Link: http://www.hmdb.ca/metabolites/HMDB10119
Set type: metabolite
Association: protein-metabolite associations by manual literature curation
Measurement: association by literature curation

Genes (80):
ACAP1, ASAP1, ATP10A, ATP10B, ATP10D, ATP11A, ATP11B, ATP11C, ATP8A1, ATP8A2, ATP8B1, ATP8B2, ATP8B3, ATP8B4, ATP9A, CAVIN2, INPP5D, INPPL1, PIGA, PIGB, PIGC, PIGF, PIGG, PIGH, PIGL,
PIGM, PIGN, PIGO, PIGQ, PIGS, PIGT, PIGU, PIGV, PIGW, PIGX, PIGY, PIGZ, PIK3C3, PIK3CA, PIK3CB, PIK3CD, PIK3CG, PIP4P1, PIP4P2, PISD, PITPNA, PITPNB, PITPNC1, PITPNM1, PITPNM2,
PITPNM3, PLA1A, PLCB1, PLCB2, PLCB3, PLCB4, PLCD1, PLCD3, PLCD4, PLCE1, PLCG1, PLCG2, PLCH1, PLCH2, PLCXD1, PLCXD2, PLCXD3, PLCZ1, PLEKHA8, PLSCR1, PLSCR2, PLSCR3, PLSCR4, PLSCR5, PLTP,
PREX1, PTDSS1, PTDSS2, PTEN, TPTE2
